Factor: HDAC4 (histone deacetylase 4)
Species: Homo sapiens
Database: GTRD 20.06
Method: at least one ChIP-seq meta-cluster of the factor in the promoter, -1000 to +100 bp from the transcription start site

Bound genes (761):
AAMDC, ABITRAM, AC003991.1, AC004053.1, AC005523.1, AC007556.1, AC008063.2, AC008443.4, AC008738.1, AC008764.7, AC008966.2, AC009126.1, AC009271.1, AC012615.1, AC022098.4, AC025766.1, AC034102.3, AC068473.5, AC073508.3, AC092120.1, AC093503.1, AC096736.1, AC113398.2, AC117394.2, AC124067.4,
AC125494.1, AC125603.1, AC135050.5, AC135371.1, ACADSB, ACBD4, ACTR2, ADAMTSL1, ADD1, ADGRL1, AFF3, AIFM1, AIRIM, AK2, AKNA, AKR1E2, AL031665.2, AL035420.3, AL035701.1, AL121845.4, AL158071.4, AL354956.1, AL451137.2, AL645939.4, ALDH1A1,
ALG10B, ALKBH6, ALKBH7, AMOTL2, ANKEF1, ANKRD11, ANKRD16, ANKRD23, ANKRD24, ANKRD36BP2, ANKRD39, ANKRD54, ANXA2R, AP000769.2, AP001267.1, AP002478.2, AP1S3, AP2A1, AP2S1, AP3B1, AP3S2, AP4M1, AQR, ARHGEF2, ARID1A,
ARID5A, ARRDC3, ATL3, ATN1, ATP2C1, ATP5F1E, ATP5MG, ATRAID, AURKAIP1, AXIN2, BACH2, BANP, BARHL1, BAZ2A, BBX, BEND3, BFAR, BMAL1, BMF, BOD1, BPNT1, BRINP2, BUB1, C11orf68, C2orf42,
C8orf33, CABLES2, CALCOCO1, CALM1, CALM3, CAPS2, CARS2, CCL3, CCL5, CCNC, CCNI, CCNL1, CCT4, CDC20, CDC20-DT, CDCA3, CDCA8, CDYL, CDYL-AS1, CELF3, CENPU, CENPX, CEP112, CEP250, CEP89,
CHCHD10, CHD6, CHD9, CHMP4B, CHTF8, CIC, CISD1, CITED2, CLPB, CLPTM1L, CMAHP, CNOT1, COA1, COMMD1, COPE, COPS2, CP, CPSF3, CPSF6, CRACDL, CRLF3, CSGALNACT2, CSGALNACT2-DT, CTBP1, CTBP1-DT,
CTDP1, CTNNB1, CTU2, CWC15, CYP2R1, CYP51A1, CYP51A1-AS1, DCP1A, DDOST, DDX1, DDX39B, DDX39B-AS1, DDX49, DDX51, DENND10, DENND4A, DGKZ, DHX8, DIMT1P1, DIPK2A, DLGAP1-AS6, DMAP1, DNM2, DOCK2, DPP9,
DRAP1, DUSP19, DYM, DZANK1, ECT2, EDIL3, EGR2, EHF, EIF2D, EIF4A1, EIF4A2, ELP1, EMCN, EMG1, EMG1-1, EML2, EMX1, ENDOV, ENPP3, ENPP4, ENSG00000130703, ENSG00000154874, ENSG00000174840, ENSG00000177337, ENSG00000184220,
ENSG00000197912, ENSG00000198948, ENSG00000203804, ENSG00000206828, ENSG00000214106, ENSG00000219682, ENSG00000223605, ENSG00000224032, ENSG00000224505, ENSG00000225234, ENSG00000225760, ENSG00000225914, ENSG00000226200, ENSG00000227893, ENSG00000229878, ENSG00000232046, ENSG00000233396, ENSG00000234233, ENSG00000236751, ENSG00000236811, ENSG00000243961, ENSG00000247199, ENSG00000248101, ENSG00000248884, ENSG00000249776,
ENSG00000250222, ENSG00000251298, ENSG00000254732, ENSG00000254842, ENSG00000255139, ENSG00000256632, ENSG00000258082, ENSG00000259467, ENSG00000262481, ENSG00000264538, ENSG00000264920, ENSG00000267140, ENSG00000268400, ENSG00000269588, ENSG00000269590, ENSG00000270149, ENSG00000270321, ENSG00000272282, ENSG00000274347, ENSG00000274760, ENSG00000275198, ENSG00000277465, ENSG00000277830, ENSG00000279189, ENSG00000279539,
ENSG00000279587, ENSG00000280014, ENSG00000280326, EPRS1, EPS15, ERC1, ERCC1, ERP44, EVI2A, EVI5L, EXD3, FAAP24, FABP5P3, FAM111B, FAM117A, FAM3C, FAP, FASTKD1, FBH1, FBXL19, FBXL19-AS1, FBXO11, FBXO15, FBXO3, FBXO31,
FBXO38, FEM1A, FERRY3, FGF22, FHAD1, FHAD1-AS1, FHIP2A, FLYWCH1, FOXK1, FOXK2, FOXP2, FRS2, FSD2, GABBR1, GALK2, GATB, GCLC, GDAP2, GDF5, GFI1B, GFM2, GLMP, GLOD4, GLUD1, GNAS,
GNPTG, GOT2P7, GPBP1, GPR108, GRK6, GSK3A, GTPBP3, H1-4, H2AC10P, H2AC12, H2BC10, H2BC12, H3-3B, H4C2, H4C3, H4C4, HDAC5, HDAC9, HELQ, HEXIM2, HJV, HM13-AS1, HMGB1, HNF4A, HNRNPC,
HRAS, HRCT1, HSD17B12, HSH2D, HSPB6, IARS2, ID2-AS1, IFI44L, IFNAR2, IFRD2, IFTAP, IGSF8, IKZF5, ILF2, ING1, ING4, INO80C, INSR, INTS1, INTS10, INTS4, INVS, IRAG2, IRF1, IRF2BPL,
IRX5, ITGB1BP1, ITGB7, JCHAIN, JRK, KANSL3, KAT6A, KAT7, KAT8, KATNB1, KBTBD4, KCNH1, KCNN3, KCTD1, KDM4D, KDSR, KIAA0825, KIF16B, KIF1B, KLF5, KLF6, KLHL20, KLHL27, KMT2C, KMT5B,
KPNB1, KRT23, LAMP1, LAS1L, LIG3, LIMK2, LINC01124, LINC01132, LINC01348, LINC01460, LINC01480, LINC01547, LINC01776, LINC01873, LINC01962, LINC02015, LINC02090, LINC02240, LINC02391, LNC-LBCS, LOC100506235, LOC101927572, LOC105274304, LOC105372705, LOC124900275,
LOC124900476, LOC124904154, LOC124904522, LOC124905170, LRP3, LRRC14B, LRRC45, LTBP4, LY6S-AS1, LY9, LZIC, MADCAM1, MAFA, MALAT1, MAP1LC3B, MAP2, MAP3K8, MAPKAPK5, MAPKAPK5-AS1, MAPKBP1, MCCC1, MCM7, MCM8, MCRIP2, MDH1,
MED23, MED26, Metazoa_SRP, METTL26, MIR100HG, MIR125B1, MIR1289-1, MIR133A1HG, MIR153-1, MIR3143, MIR5188, MIR548AW, MIR638, MIR802, MKKS, MMP11, MMP20, MNT, MORN1, MPP7, MRM3, MRPS17, MRPS18C, MSR1, MTMR14,
MTRF1, MXD3, MXI1, MYCBP2, MYLIP, MYO15B, MYOM2, NAA35, NABP2, NAV3, NCBP2, NCBP2AS2, NCLN, NCOA7, NDC1, NDUFAF1, NDUFAF8, NDUFS3, NDUFV2, NEK10, NFATC4, NFIB-AS1, NIPSNAP2, NLGN2, NLK,
NMI, NMNAT1, NOC4L, NOP16, NOXA1, NPC1, NR1H2, NR6A1, NSA2, NSL1, NSUN2, NSUN4, NTHL1, NUBP2, NUDT16, NUDT16-DT, NUP88, OAT, ODAD2, OR4H12P, OTUD7B, PADI1, PAFAH1B2P2, PAG1, PANK4,
PARN, PCBP3, PDGFC, PDP2, PDPK1, PECAM1, PEMT, PET100, PFDN4, PHB2, PHF1, PHF12, PIGV, PIM1, PIP4K2A, PIP4P2, PIPOX, PKP2, PLAC1, PMEL, POFUT3, POLE, POLG, POLG-DT, POLR2D,
POLR3F, PPP1R37, PPP5D1P, PRDM2, PROSER3, PRPF18, PRR11, PSAP, PSCA, PSMD4, PSMF1, PTEN, PTPN6, PUM3, PWWP2A, PXMP2, RAB40B, RAB5B, RABEP1, RAD51AP1, RAD51AP2, RAD51B, RAP2A, RAP2B, RAPGEF1,
RASA2, RBBP5, RBM45, RBM47, RCOR2, RECQL5, RER1, RFX1, RGL1, RGS16, RHOT2, RIIAD1, RN7SL108P, RN7SL847P, RNF166, RNF2, RNF213-AS1, RNU4-1, RNU5E-4P, RNU5F-1, RNU6-1158P, RNU6-351P, RNVU1-19, RNVU1-6, RPAIN,
RPL32, RPL7P50, RPLP2P4, RPS14, RPS26, RPS7, RRAGA, RRAS, RSF1, RUSF1, RWDD1, SAP30BP, SAXO1, SCRIB, SDHAP2, SEC14L1, SEC22C, SELENOH, SEPTIN9, SFSWAP, SGMS1, SH3GL1, SHB, SHLD2, SINHCAF,
SIRT6, SKA2, SKIL, SLC1A5, SLC22A23, SLC22A4, SLC33A1, SLC5A6, SLC66A2, SLC9A1, SLF1, SLX4IP, SLX9, SMAD3, SMARCD2, SMARCE1, SMCO1, SNAPC4, SNORA13, SNORA48, SNORD12C, SNORD84, SNRNP200, SNX16, SP2,
SP5, SPRED1, SPRED2, SPSB3, SRD5A1, SSBP1, SSBP2, SSR3, ST20, ST3GAL1, STAT1, STAU1, STIP1, STK11, STK17A, STK25, STOML2, STPG1, STX16, STX16-NPEPL1, SYMPK, SYT7, TAF15, TAF4, TAF5L,
TARS2, TATDN3, TBL1X, TBL1XR1, TCEA2, TCF12, TCF3, TDRD7, TELO2, TEPSIN, THADA, THNSL2, THOC5, TIMM21, TIMM22, TIPE1, TJP3, TK2, TLDC2, TLR5, TM2D1, TM4SF18, TMEM184C, TMEM245, TMEM256,
TMEM94, TNFRSF17, TOP2A, TPM4, TPST1, TRAF1, TRAPPC9, TRDMT1, TRIB1, TRIM36, TRIP10, TRMT6, TSC1, TSC2, TSN, TSR3, TSTD1, TXNDC11, TXNDC5, TYK2, U2AF2, U2SURP, U2SURP-AS1, UBAC1, UBC,
UBIAD1, UBR5, UNK, UPF2, URB2, USP3, USPL1, UTP4, VARS1, VDR, VMP1, VPS13D, VPS50, VRK1, VTRNA1-1, WAPL, WAPL-DT, WASL, WASL-DT, WDCP, WDPCP, WDR24, WDR3, WDR31, WDR83,
WDR83OS, WEE2-AS1, WIPI1, WT1, XAB2, XBP1, XPO1, XPOT, Y_RNA, Z93930.2, ZBTB35, ZC3H6, ZC3HAV1, ZCCHC4, ZFAND2A, ZFAND2A-DT, ZFAS1, ZFYVE26, ZMIZ1, ZMIZ1-AS1, ZMYND8, ZNF268, ZNF280D, ZNF341-AS1, ZNF37BP,
ZNF395, ZNF451, ZNF484, ZNF486, ZNF608, ZNF609, ZNF669, ZNF689, ZNF773, ZNFX1, ZSCAN12
